# Accessory spleen

Organism: Homo sapiens
Source: DisGeNET, all sources
Class: Congenital Abnormality

Score 0.1 to 0.3 (37):
MYRF CTBP1 MEGF8 GPC4 GDF1 GPC3 LETM1 MYCN WHCR NSD2 ZIC3 CPLX1 RPGRIP1L NPHP3 B9D1 CDON WDPCP TMEM216 RAB23 FGFRL1 MKS1 RFWD3 CEP55 CFC1 RPGRIP1
WDR35 CC2D2A TMEM231 CSPP1 TCTN2 CEP290 B9D2 TMEM107 TMEM67 MMP21 ESCO2 HYLS1

Score below 0.1, mostly text-mined (4):
- RN7SL263P (RNA, 7SL, cytoplasmic 263, pseudogene)
- FDPS (farnesyl diphosphate synthase)
- FES (FES proto-oncogene, tyrosine kinase)
- NR5A1 (nuclear receptor subfamily 5 group A member 1)

UMLS: C0266631
